microRNA set: postsynaptic specialization assembly
Species: Homo sapiens
Database: miEAA, miRPathDB GO Biological process mature

microRNAs (7):
hsa-miR-200c-3p, hsa-miR-4791, hsa-miR-200a-3p, hsa-miR-3201, hsa-miR-494-3p, hsa-miR-141-3p, hsa-miR-429
